# MP_ABNORMAL_PULMONARY_VEIN_MORPHOLOGY

Organism: Mus musculus
Source: MSigDB 2026.2.Mm, Mammalian Phenotype Ontology

any structural anomaly of the veins that return oxygenated blood from the lungs to the left atrium of the heart

Members (14):
Hmox2, Foxf1, Ntrk3, Shh, Dnaaf3, Ntf3, Pdgfra, Fgfr2, Plxnd1, Mgp, Sema3d, Tgfb3, Fgf10, Crim1

Exact source: MP:0002726
